MP_ABNORMAL_CLAVICLE_MORPHOLOGY
Mus musculus, MSigDB 2026.2.Mm, Mammalian Phenotype Ontology

any structural anomaly of the doubly curved long bone that forms part of the shoulder girdle and articulates with the sternum and the scapula

Exact source: MP:0005298

Members (32):
- Atf4 (activating transcription factor 4)
- Cacna1s (calcium channel, voltage-dependent, L type, alpha 1S subunit)
- Cbfb (core binding factor beta)
- Cebpb (CCAAT/enhancer binding protein beta)
- Cyp27b1 (cytochrome P450, family 27, subfamily b, polypeptide 1)
- Duoxa2 (dual oxidase maturation factor 2)
- Fbn2 (fibrillin 2)
- Fgfr2 (fibroblast growth factor receptor 2)
- Fig4 (FIG4 phosphoinositide 5-phosphatase)
- Hoxa3 (homeobox A3)
- Ids (iduronate 2-sulfatase)
- Ifitm5 (interferon induced transmembrane protein 5)
- Lmx1b (LIM homeobox transcription factor 1 beta)
- Lrrk1 (leucine-rich repeat kinase 1)
- Mapkapk2 (MAP kinase-activated protein kinase 2)
- Mllt3 (myeloid/lymphoid or mixed-lineage leukemia; translocated to, 3)
- Morc2a (microrchidia 2A)
- P2rx4 (purinergic receptor P2X, ligand-gated ion channel 4)
- Pbx1 (pre B cell leukemia homeobox 1)
- Phex (phosphate regulating endopeptidase homolog, X-linked)
- Phospho1 (phosphatase, orphan 1)
- Pnpt1 (polyribonucleotide nucleotidyltransferase 1)
- Pthlh (parathyroid hormone-like peptide)
- Runx2 (runt related transcription factor 2)
- Runx3 (runt related transcription factor 3)
- Smpd3 (sphingomyelin phosphodiesterase 3, neutral)
- Sp7 (Sp7 transcription factor 7)
- Tbx15 (T-box 15)
- Tfap2a (transcription factor AP-2, alpha)
- Tgfb2 (transforming growth factor, beta 2)
- Twist1 (twist basic helix-loop-helix transcription factor 1)
- Zfp521 (zinc finger protein 521)
